GO term: CD8-positive, alpha-beta T cell lineage commitment
Species: Homo sapiens
Database: Gene Ontology annotations
Description: The process in which an immature T cell becomes committed to becoming a CD8-positive, alpha-beta T cell.
Identifier: GO:0043375
Synonyms: CD8-positive, alpha-beta T cell fate commitment; CD8-positive, alpha-beta T lymphocyte lineage commitment; CD8-positive, alpha-beta T-cell lineage commitment; CD8-positive, alpha-beta T-lymphocyte lineage commitment
Parent terms: is a alpha-beta T cell lineage commitment; is a CD4-positive or CD8-positive, alpha-beta T cell lineage commitment; part of CD8-positive, alpha-beta T cell differentiation
Aspect: biological process
Evidence codes: IEA electronic annotation; ISS sequence or structural similarity

Genes annotated directly (1):
- TOX (thymocyte selection associated high mobility group box): involved in, ISS; IEA
